iModulon: Uncharacterized-9 iModulon
Species: Pseudomonas aeruginosa PAO1
Database: iModulonDB, dataset precise364
Category: Uncharacterized
Method: independent component analysis of an RNA expression compendium
Expression variance explained: 0.53%

Member genes:
- flgF (PA1081): flagellar basal body rod protein FlgF [Cell motility]
- fliC (PA1092): B-type flagellin [Cell motility]
- PA1093: hypothetical protein [Cell motility]
- fliD (PA1094): B-type flagellar hook-associated protein [Cell motility]
- PA1095: B-type flagellar protein FliS [Cell motility]
- PA1096: hypothetical protein [Function unknown]
- bdlA (PA1423): biofilm dispersion protein [Signal transduction mechanisms]
- PA1473: hypothetical protein [Cell motility]
- PA1474: hypothetical protein [Cell motility]
- PA1545: hypothetical protein
- aer (PA1561): aerotaxis receptor Aer [Cell motility]
- PA1608: chemotaxis transducer [Cell motility]
- PA1679: hypothetical protein
- PA1967: hypothetical protein
- PA2561: methyl-accepting chemotaxis protein CtpH [Cell motility]
- PA2652: methyl-accepting chemotaxis protein [Signal transduction mechanisms]
- PA2654: chemotaxis transducer [Cell motility]
- PA2788: chemotaxis transducer [Cell motility]
- PA2867: chemotaxis transducer [Cell motility]
- PA2869: hypothetical protein [Function unknown]
- PA2920: chemotaxis transducer [Cell motility]
- PA3307: hypothetical protein
- PA3348: chemotaxis protein methyltransferase [Cell motility]
- PA3349: chemotaxis protein [Cell motility]
- flgM (PA3351): protein FlgM [Transcription]
- PA3352: hypothetical protein [Cell motility]
- PA3526: hypothetical protein [Cell wall/membrane/envelope biogenesis]
- pctA (PA4309): chemotactic transducer PctA [Cell motility]
- pctB (PA4310): chemotactic transducer PctB [Cell motility]
- PA4326: hypothetical protein
- PA4520: chemotaxis transducer [Cell motility]
- PA4633: chemotaxis transducer [Cell motility]
- PA5072: chemotaxis transducer [Cell motility]
